protein import into peroxisome matrix
Arabidopsis thaliana, Gene Ontology annotations

The import of proteins into the peroxisomal matrix. A peroxisome targeting signal (PTS) binds to a soluble receptor protein in the cytosol, and the resulting complex then binds to a receptor protein in the peroxisome membrane and is imported. The cargo protein is then released into the peroxisome matrix.

Identifier: GO:0016558
Synonyms: peroxisome matrix protein import; protein transport to peroxisome matrix
Parent terms: is a peroxisomal membrane transport; is a protein transmembrane import into intracellular organelle; is a protein localization to peroxisome; is a establishment of protein localization to peroxisome
Child terms with annotated genes: protein import into peroxisome matrix, docking (4); protein import into peroxisome matrix, translocation (1); protein import into peroxisome matrix, receptor recycling (1)
Aspect: biological process
Evidence codes: IBA biological aspect of ancestor; IDA direct assay; IEA electronic annotation; IGI genetic interaction; IMP mutant phenotype

Genes annotated directly (10):
- LON2 (lon protease 2): involved in, IEA
- PEX12 (peroxin-12): acts upstream of or within, IMP PMID:16813573; IMP PMID:17478547; IDA PMID:19783645 | involved in, IEA
- PEX1 (peroxisome 1): acts upstream of or within, IMP PMID:17478547 | involved in, IBA
- PEX6 (peroxin 6): acts upstream of or within, IMP PMID:14745029; IMP PMID:17478547 | involved in, IBA
- PEX7 (peroxin 7): involved in, IEA; IBA
- PEX10 (peroxin 10): acts upstream of or within, IMP PMID:17478547 | involved in, IEA; IBA
- TED3 (Pex2/Pex12 N-terminal domain-containing protein / zinc finger (C3HC4-type RING finger) family protein): acts upstream of or within, IMP PMID:17478547 | involved in, IEA
- PEX13 (peroxin 13): acts upstream of or within, IMP PMID:16813573; IMP PMID:17478547; IDA PMID:19783645
- PEX4 (peroxin4): acts upstream of or within, IMP PMID:17478547
- DAL1 (E3 Ubiquitin ligase family protein): acts upstream of or within, IGI with PEX13 PMID:27799549

Further genes annotated to more specific terms (2):
PEX14, PEX5
